Phenotype: abnormally decreased number of melanophore
Species: Xenopus laevis
Database: Xenbase phenotype annotations
Description: The presence of a reduced number of melanophore.
Identifier: XPO:0103597
Synonyms: Reduced number of melanophore

Genes whose perturbation gives this phenotype (6):
- dse.L (dermatan sulfate epimerase L homeolog): morpholino injection PMID:27101845
- dse.S (dermatan sulfate epimerase S homeolog): morpholino injection PMID:27101845
- ednrb2.L (endothelin receptor B subtype 2 L homeolog): mRNA injection PMID:21538684
- ednrb2.S (endothelin receptor B subtype 2 S homeolog): mRNA injection PMID:21538684
- shh.L (sonic hedgehog L homeolog): morpholino injection PMID:21276789
- shh.S (sonic hedgehog S homeolog): morpholino injection PMID:21276789
